Gene set: PMC2810662-gb-2009-10-11-r121-S6.XLSX-Sheet2-NFYC NFYC
Species: Homo sapiens
Database: Enrichr library Rummagene transcription factors
Study: PMC2810662
Set type: gene sets mined from supplementary tables of open-access papers
Resource: https://rummagene.com/

Genes (22):
IRF7, PRDM1, IRF8, SNAI3, NFATC2, E2F2, STAT1, SPI1, RARA, ZBTB18, BRCA1, RARG, PPARG, FOS, MAFB, KLF4, SMAD4, BCL6, ETS1, KLF10, ID1, HOXA9
